Organism: Homo sapiens
Source: Rat Genome Database disease ontology annotations
Evidence codes: EXP inferred from experiment; IAGP association of genotype and phenotype

Genes annotated directly (2):
- MFN2 (mitofusin 2): EXP from CTD; IAGP from ClinVar; IAGP from ClinVar PMID:15549395; 21 more
- DHTKD1 (dehydrogenase E1 and transketolase domain containing 1): IAGP from ClinVar PMID:23141294

Disease: Charcot-Marie-Tooth Disease Type 2A2
A Charcot-Marie-Tooth disease type 2 that has material basis in heterozygous mutation in the MFN2 gene on chromosome 1p36.2.
Identifier: DOID:9004551
Synonyms: Charcot-Marie-Tooth Disease, Axonal, Type 2A2; CHARCOT-MARIE-TOOTH DISEASE, NEURONAL, TYPE 2A2; Charcot-Marie-Tooth disease type 2A2; Charcot-Marie-Tooth neuronal type 2A2; CHARCOT-MARIE-TOOTH NEUROPATHY, TYPE 2A2; Charcot-Marie-Tooth neuropathy type 2A2
Parent terms: is a Charcot-Marie-Tooth Disease, Type 2A
Child terms with annotated genes: Charcot-Marie-Tooth disease type 2A2A (2); Charcot-Marie-Tooth disease type 2A2B (1)
